Organism: Homo sapiens
Source: DrugCentral

Targets (4):
- ADRA1A (adrenoceptor alpha 1A): antagonist; mechanism of action; pKi 8.85; gpcr
- ADRA1B (adrenoceptor alpha 1B): antagonist; mechanism of action; pKi 7.1; gpcr
- HTR1A (5-hydroxytryptamine receptor 1A): pKi 9.456; gpcr
- ADRA1D (adrenoceptor alpha 1D): antagonist; mechanism of action; pKi 7.9; gpcr

Compound: urapidil
